# Multipotent mesenchymal stroma cell, Bone marrow

Organism: Homo sapiens
Source: CellMarker 2.0
Tissue: Bone marrow
Condition: normal

Marker genes (10):
- CD34 (CD34 molecule): experiment (PMID 16923606)
- CD19 (CD19 molecule): experiment (PMID 16923606)
- CD79A (CD79a molecule): experiment (PMID 16923606)
- THY1 (Thy-1 cell surface antigen): reported as CD90; experiment (PMID 16923606)
- NGFR (nerve growth factor receptor): reported as CD271; experiment (PMID 26184166)
- NT5E (5'-nucleotidase ecto): reported as CD73; experiment (PMID 16923606)
- ENG (endoglin): experiment (PMID 16923606)
- PTPRC (protein tyrosine phosphatase receptor type C): reported as CD45; experiment (PMID 16923606)
- ITGAM (integrin subunit alpha M): experiment (PMID 16923606)
- CD14 (CD14 molecule): experiment (PMID 16923606)

Cell Ontology: CL:0000499
Papers: Minimal criteria for defining multipotent mesenchymal stromal cells. The International Society for Cellular Therapy position statement. Cytotherapy 2006 (PMID 16923606) | Potential Effect of CD271 on Human Mesenchymal Stromal Cell Proliferation and Differentiation. International journal of molecular sciences 2015 (PMID 26184166)
